microRNA set: CPSF1
Species: Homo sapiens
Database: miEAA, miRTarBase mature

microRNAs (6):
hsa-miR-197-3p, hsa-miR-30a-5p, hsa-miR-218-5p, hsa-miR-17-5p, hsa-let-7b-5p, hsa-miR-1-3p
